Transcription factor: ZNF844 (zinc finger protein 844)
Species: Homo sapiens
Database: ChEA3 tissue library, adipose
Content: genes co-expressed with the factor in samples of this tissue

Co-expressed genes (300):
ZNF382, ZNF766, SFXN2, LINC02210, TPM3P9, CEP89, CFAP251, ZNF44, CHRNA7, ZNF347, WDPCP, PAAF1, RNF115, RGPD8, ALG11, RYR3, MCM8, TEX9, ZNF554, ZNF665, CYB5R5, OLA1P3, FAM241A, WFDC1, NME7,
CCDC125, RDH16, BMPR1A, PGM5P2, RPAP2, AL023806.1, CCDC30, ZNF713, ZNF791, MACROD2, SLC35E3, TBC1D32, ZNF714, FAM227A, VPS13B, IYD, UNC80, FRK, ATP10B, FAM228B, KYNU, HELB, NOPCHAP1, ZNF670-ZNF695, KIF6,
C15orf40, RNFT2, ADGRF1, ZNF490, SLC27A5, ZNF519, INTU, TNFRSF9, RP11-10O17.1, ANKRD36BP2, NBPF9, ABCC9, CBL, RASEF, ZNF471, PDE6A, HTN1, LINC02898, FBXL20, ZNF419, OR7D2, ZKSCAN3, DPY19L2P2, ATXN3, CYP3A5,
NCMAP, SFT2D2, NEDD4, CCDC122, RP11-169L17.3, MCF2L2, GLB1L3, GADL1, ZNF253, USP8, ZNF225, SMAD2, C4BPB, LRRC57, MIPOL1, KIAA1328, CA5A, GPR82, PCDHA9, MBD5, LIN28A, ZNF660, ZNF470, ZNF562, AC008072.1,
RP11-455G16.1, ASB3, ZNF431, DENND2C, C2orf81, ZNF283, KIAA2012, CYB5R4, CTCFL, RP5-1000K24.2, MYLK3, KPNA5, MTRFR, TMEM236, ZFHX4, SPINK9, ZC3H11D, FTO, NPAP1, STK33, MORC4, ZNF774, FSIP2, GYG2P1, PATE4,
C12orf76, ATP9B, EYS, MPV17L, FAM47E, AAK1, ZNF566, GNRHR2, RPS6KA5, UBR2, DPPA4, DUOX1, AKR1B15, HTN3, KCNA7, NOS1, ABI2, SLC60A2, C2CD3, FGGY, ODF2L, ZNF619, SHISA9, REL, ADAMTSL3,
SPDYE16, SLC6A20, SH2D3A, CTD-2311M21.2, GABPB2, SPIRE2, HYKK, CFAP74, ZNF674, TMEM212, RUBCN, MAB21L3, SPEF2, ZNF264, EYA3, ZNF609, RP11-124L9.2, CMSS1, ADGRD2, KMT2A, SPATA6, SULT1B1, LRRC74B, TMEM45A, CCDC171,
CTB-134H23.3, CNKSR3, ZNF814, ZNF585B, BCAS4, TTC34, TCEANC2, CFAP97D1, USF3, BLOC1S6, UGT1A1, ZFP42, ASTN2, SLFN12L, AC016712.1, FUT2, RP11-526A4.1, ACBD7, PABIR3, OPHN1, SGSM1, PPP5D1P, WTIP, AGO3, TSEN2,
ZNF430, TCAF2, CFAP92, IDO2, DCDC1, UTS2B, C4orf36, PEX26, NIBAN3, RP11-153M7.3, HYPK, BOD1L1, ANXA13, ZNF280D, KCNJ6, ATAD3C, RAB22A, XRCC2, TESPA1, ZBTB8A, STMND1, RP11-44D5.1, ZNF556, NOL9, PACRGL,
TCF23, SHPRH, ACSM2A, KLRD1, SLC28A2, ACSM2B, BCL2L14, RP11-58E21.1, SPIB, CYSLTR1, ZNF765, ZNF793, P2RX5-TAX1BP3, CTD-2521M24.4, ALMS1, GSG1, UBN2, AGBL1, TBC1D8B, CLASP1, ALOX12P2, HELZ, RP11-286N22.8, CFAP54, GALR1,
CDKL5, TSPAN10, RABGAP1L, SLC13A5, HTRA4, PCDH11X, ZNF620, CDC20B, ORC4, HAMP, PEAK1, CHST6, NWD1, XPNPEP3, RP11-231P20.2, RP11-648O15.1, DGKH, PCDHB11, OPRD1, LRCH3, AP005901.1, RP11-188C12.2, NRDE2, RNF168, PHF3,
ARHGEF9, ZSCAN30, DMC1, ACKR2, CEACAM22P, SACK1F, ANKRD36B, EFHC1, ZNF587, ZNF7, GOLGB1, AC010287.1, OR7E94P, POU2AF1, CHRNB4, CATSPER2, KIAA0586, PARP15, WDR72, ZNF675, ANKLE1, PDE4C, ERC1, GABRB3, PRDM7
